Gene set: PMC6020235-13148 2018 508 MOESM1 ESM.xlsx-Tab4 RNA-seq-Table S6 Up And Downregulated Gene Transcipts In Placenta Of FGR Compared To Controls FGR
Species: Homo sapiens
Database: Enrichr library Rummagene kinases
Study: PMC6020235
Set type: gene sets mined from supplementary tables of open-access papers
Resource: https://rummagene.com/

Genes (979):
SMC3, MAGEA6, ETFBKMT, GXYLT1, ADGRD1, MTIF3, TRIM40, ARRB2, DDX3X, TIE1, FSTL3, LRRFIP1, CHPT1, SCN4A, SYN3, RAI2, VWCE, MTX3, VDR, ULBP1, LILRA1, DERL3, MUC15, ASF1A, XCR1,
VCL, CFH, GRB10, ARHGAP9, TMC8, YEATS2, JPH2, HIBCH, BET1L, TIMP3, EFCC1, CASTOR1, ST6GALNAC3, TMED8, TBL1Y, KDM5C, CYYR1, SAMTOR, EPHB6, ULBP3, AKAP12, TRAPPC6B, ATP13A3, PKDCC, FNDC1,
TRIM24, DDIT3, CD93, CSH2, DNAH2, RAMP3, LZTFL1, BCL9, NDUFAF6, MYH11, VMP1, SPX, ZSCAN26, EVC2, IGF2BP1, RGS6, ISLR2, TBL1X, B9D1, TFPI2, LIPT2, GPR183, NUP85, CEACAM1, ZYX,
TPPP3, CCDC183, ZNF260, CDCA8, UNC5CL, LEPROTL1, GALNT18, ADGRG1, GMEB2, ARHGAP31, PRUNE2, FAM47E, KIAA0513, INKA1, NECAB1, ARHGAP28, CD33, AMD1, COX17, NIBAN3, PPP1R14C, TMEM138, SULT2B1, HIPK2, SLPI,
ORAI3, HCK, CAMK1G, CKB, LAMA2, PROK1, COL9A2, ZAP70, HAPLN1, PI16, PADI4, ACTA2, SERPIND1, SLC38A3, ERICH5, RNF19A, GGTA1, GATA1, KCNE5, MERTK, SERPINE2, MCM2, GULP1, TCL1A, BRSK2,
ADAM15, KIAA1217, RAB3B, FGF2, PRKCB, MTFR1, PIK3R5, ARID3B, B4GALT5, ARHGAP42, CACNA2D4, CD36, XCL1, NFKBID, ENTPD2, NCKIPSD, VSIG10L, BMP5, ZNF99, ASNS, ITK, ZNF722, ZNF880, PDZK1IP1, CIAO3,
ZFP62, ZNF706, FLRT2, DBH, CNGA1, EFNB1, MN1, NCMAP, PPOX, MS4A1, CRAT, PTPRU, EAF1, PLEKHF1, ATG7, CBS, MTRFR, RAB6B, ATG5, ALDH1B1, PRMT7, TUBB1, TREM1, CMIP, IGF2,
HEY2, ERVFRD-1, HSPB8, RHOD, AP3S2, APOLD1, TNFSF10, LZTS1, VAV1, OSR1, DTNA, RASAL1, KLRD1, ADHFE1, CRLF1, H2AC8, SESTD1, DDAH1, ZKSCAN8, MS4A4A, DMAC2L, CD300LG, UGGT1, LPL, CEACAM5,
ZNF48, TNFRSF10B, PORCN, FAM43A, RIPOR2, CSF2RB, SSTR1, RBPMS2, TPBG, MIDEAS, PTGS2, NGLY1, MS4A4E, PSG6, PILRB, TULP4, CDKN1C, BEND5, TNFRSF10A, SLC35A2, KCNA5, PSG7, MILR1, DENND1C, VWA5A,
STON1-GTF2A1L, ZDHHC18, MAGEA10, NCOR2, PLXNC1, JAM2, FAM110A, AKAP8, SLC38A9, KAT2B, FXYD6, CNN1, BMP6, TBC1D10C, GLDC, MTCL1, IARS1, CSH1, AFG1L, SDC3, VSTM5, FLOT2, AMH, ACOX2, INHA,
CPA4, ADGRB1, HMGCLL1, LENG1, SLC2A1, HMGN2, BCL6, RUNX2, FCGR2C, ZNF853, HBD, CCR7, TSPAN15, VEGFA, HBA1, SLC6A6, UFSP1, NRBF2, GSTK1, DNAJC1, HEXB, FRZB, BET1, FAM162B, LIMD2,
PALLD, CD79A, ARHGAP25, TNXA, CLDN1, TBXAS1, HSD3B2, PIR, PLEKHM1, CCDC88B, SSUH2, PIK3R3, NR4A1, MYORG, PIBF1, S100A1, VILL, ATP8B1, BTNL9, HPCAL1, HMCN1, FCGR2B, GNAL, EMID1, FES,
CD52, TRIM2, OCRL, H2AC4, ADGRL2, CD37, LY96, TMEM26, ARNT2, ITGAE, CXCR4, SLC6A8, PLAC8, HOPX, SHROOM1, S100A8, HS6ST1, ST6GAL1, TMEM74B, PODXL, IL1RN, RAB37, STC2, HCAR3, LPIN1,
ERRFI1, BAZ1B, FOS, PIGS, PIK3R1, H2AC25, IGDCC4, CLCNKB, AQP3, ALPP, PRCD, SGCA, ENG, AQP1, DNAAF1, STYK1, CBARP, CFAP45, KLF10, USP16, ALPI, PNKD, S1PR2, HNRNPUL2, SLC41A3,
PAPPA2, NAPEPLD, SYTL4, GRIN2C, CD28, KIF26A, MMP1, COMMD10, UPK2, CUBN, IL2RG, ZNF697, LINGO1, MTURN, TESC, GPER1, WDFY4, LIPG, ACKR3, PRX, FLT1, STON1, CASKIN2, RNF7, SMIM29,
NMUR1, STX7, HIGD1B, ZNF486, NFATC4, GTSF1, BRD4, CA10, LCK, ING4, JAM3, HSPG2, AVIL, MAPT, LRRC36, YPEL4, ACTN1, SH3PXD2A, BLCAP, GDNF, GH1, FCN1, NDUFA11, PLAC1, NXT2,
XRRA1, IL18BP, PLEKHM3, CLEC11A, PRXL2B, USP3, MAVS, CP, VARS2, LILRA6, TCF7, TTC3, PIP5KL1, VGLL1, ECRG4, TMCC2, PDGFD, MYOM1, ZBTB2, CEACAM6, PCED1A, CSRNP2, TMEM158, FCGR2A, CCDC86,
CDH5, DNAJC28, SOS1, ADAMTS1, GPX3, NKAIN1, SCD, SLC22A23, ALPG, ANAPC4, SERPINB2, WNT10A, NEURL1B, F11R, MGLL, SCN4B, BPGM, HAAO, EPHA3, TPD52, ZDHHC9, BORCS8, TPP1, ZBTB42, GIT1,
SOX17, CDK19, FBXO32, IGF1, ERGIC1, THAP2, CDCA7, BNIP3, KIAA1671, COL7A1, TCN2, BORCS5, MATN2, NECTIN4, BMPER, PLCB2, FXYD6P3, SPATA6, NR1H3, ZNF691, VGLL4, TMEM97, ALDH6A1, BCCIP, SARAF,
RHOV, CFP, NVL, DTNB, MT1X, CYTH4, TMEM54, TIGAR, TRMT9B, SLC16A10, EPRS1, MAGEA3, SMIM5, CXCL14, SMARCA1, FILIP1L, EMX2, SYNC, CD96, JAG2, ADRA2A, APLP1, S100A9, FLNC, TPPP,
LTF, XCL2, S1PR1, SNAP23, LIMK1, CDC42EP1, WIPF3, AGER, EFNB2, PSG8, SYNPO2L, SLC25A23, BAIAP3, SCARB1, SERPINE1, ST18, WASF1, SOX7, SRF, NFE2L1, ADIPOR2, ADAMTS15, PTH2R, TCF21, AKTIP,
TC2N, JPT2, RRP1B, MYO7B, PIK3CB, PLBD2, UBE2A, ITGA10, IMMT, CCK, ADSS1, ILKAP, SIRPA, CHERP, HOXB8, USP41P, DLX5, MELTF, NOS1AP, LILRB1, ZNF382, MAGEA9, SP6, AARS1, TMEM178A,
TXLNG, FLNA, PSG3, WDR97, VCAM1, SLC31A1, ASIC3, HYAL2, CPNE7, USP54, AFAP1L2, SPRY1, UBAP2, LRP5, WNT2B, ARPC5, ANKRD24, ESYT3, IDO1, COPA, JCAD, DAG1, PHYHIP, ULBP2, RASEF,
RBM20, BCAM, ZBTB34, CSF3, LILRA2, LILRA4, CA12, TMEM139, UCK2, PDE4D, TRIM14, BLVRB, NR3C1, DKK3, PSG9, KCNMB1, EXOSC8, ST8SIA6, AIF1L, MAGEA4, ABL1, CADM3, CENPO, SH3PXD2B, QPCT,
TEK, IGFBP4, TRPC4, KRT10, ADCY5, PTP4A3, NHERF2, LMTK2, GH2, CTF1, BCORL1, HBA2, PCYOX1, PITPNC1, ZNF506, DOK2, SLCO2A1, CC2D2A, TFR2, P4HA1, SRPX2, MYO1F, CIART, LEF1, SELL,
MYH9, NANS, PKIB, PALM, SELENBP1, PPM1H, CACNA1D, CCDC85C, TNFRSF10D, ATP2B4, TNFRSF10C, LYSET, TPR, NDRG1, CDH15, KCTD14, NIT2, SLC18B1, LAMC3, IL33R, CTSV, FABP3, GLUL, CD40, CATSPERB,
NTRK2, SEMA3G, MEF2A, NOX4, LIMCH1, BCL6B, BFSP1, SUN2, GTF2IRD1, DOK6, CALCRL, ATP1A2, ATOH8, RCAN1, CADPS2, PSG4, MBP, ZNF429, SLAIN2, WDR11, P2RX1, NEK7, PPIE, HK2, PRKAB2,
DOCK8, FADS2, CLMP, RBX1, TNNT2, N4BP3, TACO1, ZBTB10, LIN28B, RNF114, MPP7, ACOXL, ACP3, IL1R2, IL17RC, PPP1R16B, GPR162, NIM1K, RNF39, VAT1, UBLCP1, HBB, ZCCHC4, IFITM10, PEG3,
GATA6, HSPB7, MGAT5B, DPP7, RGS18, SECTM1, RASGRF2, UBA7, CAPN12, IL6, SYK, HOXB5, FGF12, PHLDA2, NR1D2, APOA1, H2AJ, MAD2L2, ARL4A, CD209, TET3, PTX3, ISM2, SCUBE1, CEP72,
ACTA1, SLC1A3, PTGER3, TMEM184A, FADS3, NCAPH, MNAT1, ADAMTSL3, L1TD1, MAGEA11, POGLUT3, TAF1A, NHLRC4, CERK, PPP4R2, GNA14, CARD6, FAM168B, SLC16A1, ADARB1, ZWILCH, EGFR, SYT11, PKN3, CYGB,
KLF7, SLC30A6, CITED2, ACTG2, CLCNKA, KDR, TGFB3, LY6D, MAF, SNRPA, DEPTOR, CEACAM21, MYO15A, PROM1, ICA1, PABPN1, WNT4, FOXP4, MTCL2, CD200, ZNF319, HCAR2, FAM47E-STBD1, EFHC1, SP1,
HSPB6, JAK3, F2RL3, ZNF91, PIERCE1, DES, AP3B2, TSPAN18, DGLUCY, SYNM, CHN1, TNXB, OLFML1, SYCE1L, MICALL1, CALHM5, FER1L5, PRKAR2A, HLF, ADAM19, SAMD8, BMP4, FHL3, CLDN11, BMPR2,
ATP6V0E2, LY6E, FOSL1, ELF4, FCN2, MS4A15, GNG11, PSTPIP1, PROB1, HSD3B1, DZIP3, CCDC59, ZNF735, INHBA, CITED4, MEAK7, DUSP6, OSER1, ABHD2, RFLNB, MME, CEACAM7, SLC16A2, SLC37A3, NCF2,
BDKRB1, MGAT3, PPP1R3B, LEP, KCNIP2, SLC41A1, RNF24, RWDD1, NDE1, TMCC3, MAPK10, MYOF, TLN2, HTRA4, SLC4A8, MT2A, BIN2, ARMCX2, MIGA1, GIMAP5, TMEM181, ABCA3, SLC25A13, LILRB5, CTSL,
TMEM184B, SLCO4A1, MMP25, HS6ST2, LILRB2, IKZF1, RXFP1, SASH1, ITGA5, MORN4, MPEG1, KREMEN1, AMOT, PDE4C, INPP5A, IRF5, SHMT2, CYP2J2, SPAG4, CCDC112, LASP1, TXNDC16, TSPAN14, SLC38A7, GBA1,
IL11, TPST2, EGFL7, TIMCC, NNAT, PQBP1, ZC3HAV1, CSHL1, IKZF4, SAMD5, CNNM2, RARRES2, SLK, KIT, ALOX15B, CFAP58, SLC19A1, MAGEA9B, CALHM4, IFT20, NDST1, CGNL1, RAB29, SIGLEC6, PCDHGB7,
KIF22, FAM3B, MAPKAPK3, BAIAP2L2, KDM6A, CBX2, GEMIN7, RAB11FIP4, CZIB, ZNF208, MPIG6B, FAM110C, MCMBP, IQGAP1, FANCG, LIFR, CORO2A, COASY, CYP19A1, GLRX5, DNAJB1, FKBP9, USP18, IQSEC3, TFPT,
EEPD1, FAS, SHE, AMOTL2, EEF2K, SLC60A1, PLXDC1, U2AF1L4, KHSRP, SERPING1, SLC10A7, PDE9A, SNPH, CASP1, RUNDC3A, SIK2, H1-0, NID1, PBX4, IGFBP5, PSG1, GPR155, ZSWIM4, ZNF729, PLAC9,
TGM2, ZNF185, TWIST1, LRRC10B, CEMIP, VEGFC, SMO, WDR86, TSPYL5, GYS1, SH3BP5, ZNF679, DAB2IP, GGT5, STT3A, PDIA5, ZNF107, MED22, CPSF1, MAGEA8, PNCK, ERO1A, SGK1, LILRA3, NTF4,
LSM10, F13A1, HSD17B1, NTNG1
